Compound: WAY-311475
Species: Homo sapiens
Database: Probes & Drugs

Targets (5):
- AMPC: biochemical pActivity 4.0
- USP2 (ubiquitin specific peptidase 2): biochemical pActivity 6.6
- HSD17B10 (hydroxysteroid 17-beta dehydrogenase 10): biochemical pActivity 4.4
- HPGD (15-hydroxyprostaglandin dehydrogenase): biochemical pActivity 4.4
- ALDH1A1 (aldehyde dehydrogenase 1 family member A1): biochemical pActivity 4.6
